Organism: Homo sapiens
Source: Probes & Drugs

Targets (4):
- ALDH1A1 (aldehyde dehydrogenase 1 family member A1): biochemical pActivity 4.4
- AMPC: biochemical pActivity 4.2
- GAA (alpha glucosidase): biochemical pActivity 4.4
- LMNA (lamin A/C): biochemical pActivity 7.1

Compound: PD232842
